# PHOX2B (paired like homeobox 2B)

Organism: Homo sapiens
Source: ChEA3 tissue library, other lower GI
Content: genes co-expressed with the factor in samples of this tissue

Co-expressed genes (300):
TAGLN3, RIMS3, ELAVL4, MYT1, RET, STMN2, GAP43, SLC5A7, DCX, GRIK3, CHRNA3, KIF5C, ELAVL3, NOL4, TMEM178B, RTN1, ACTL6B, PRPH, SPOCK3, PLP1, KIF1A, PHOX2A, RP3-422G23.4, ANK2, MAB21L1,
STMN4, SCGN, KCNQ2, NSG2, ATP1A3, HS3ST5, ALK, TUBB2B, PIRT, CPLX2, SHISA7, RAB3C, DSCAM, SORCS3, FAM163A, RIMS4, PKIA, SOX10, SLC18A3, RP3-407E4.3, CACNA1E, HMX2, TRIM71, NGB, CELF3,
NEDD4L, EEF1A2, IGF2BP1, FSTL5, NCAM1, IGSF1, SYT4, GAB1, CHL1, RLBP1, HRH3, NOS1, FLRT3, GPC3, SEMA3D, ARPP21, PIEZO2, IGF2BP3, PDE3A, TUBA1A, CACNG5, ATP8A1, MAMDC4, LRRC55, THRB,
MTSS1, SPTBN1, FOXA1, RARRES1, INA, FOXP2, SULT1E1, EML4, NIPAL1, NEFL, HMX3, RP11-466H18.1, NXPH2, GFRA1, CAMK4, CNTNAP2, CDH19, KCNQ5, NRK, HMGB1P28, SLC19A3, ENC1, GPC6, KIAA0408, ASCL1,
SNRPEP2, PPIAP22, CNTN6, CACNA1B, EBF3, SOX11, BMP5, SLIT1, SCN7A, PPP1R3B, P2RX1, CHRM3, SLITRK1, REEP1, HHIP, MEOX2, TENM1, GNG2, ST8SIA3, KCNT2, CNTNAP5, VIP, SNAP25, TMEFF2, SEMA6A,
MEST, IGSF3, SCN3A, RPL31P28, GALNT5, PEG10, MUC17, MAP2, ZNF804A, TMEM151B, NELL2, AMACR, TMOD2, PDE3B, CRYGEP, PLCE1, CXXC4, LRTM2, LCN15, ST6GAL1, DCLK1, ATP9A, BMP2K, CUBN, ARID3A,
CDON, MYOM3, IRF2BP2, RP3-407E4.2, PTPRZ1, RBBP4P5, ZNF536, ZNF608, FMO1, FNDC9, STAB2, ASTN1, HMGA2, PAG1, ADD3, LRRN3, SH3GL3, GDAP1L1, CHD5, POU3F3, SCN9A, PLEKHA6, NOL4L, SYT13, RBMS3,
STOX2, KLHL23, CDK6, ERBB3, TSPAN6, DPYSL3, TPH1, PITX2, AC060834.2, CTD-2287O16.1, CCND2, ZEB2, GRK3, EGF, COL20A1, LRATD1, NXPE1, MAPT, AGT, PLXNA2, FGFR3, MPZ, SATB2, ALDH18A1, PDYN,
CHAT, FAT1, PDE1A, POFUT1, RP11-21G15.1, PLAGL2, APC, EEIG2, TSPAN3, SLC8A3, NELL1, HCRTR1, PRDM11, RP1-241P17.4, LRRTM3, KCNH8, HIF3A, NEUROD6, LAMA4, AKAP6, ATXN7L3B, CILK1, SCG2, TMEM235, ANKRD50,
HEPACAM2, GCNT1, CLVS2, MAPRE2, LIFR, ADGRL2, PRKG1, CYP2W1, CNNM4, AC090498.1, LTA4H, NEO1, RP11-570P14.1, EPB41, CRKL, KCNJ9, KBTBD11, POF1B, LYVE1, PDE5A, CLASP2, BMP3, GLCE, PCSK1, SH3BGRL2,
HEPH, ERHP1, HNF4A, TNS3, EDIL3, IGF2BP2, SLITRK2, NYNRIN, TLX2, FAT3, ASXL3, DPYSL5, SEPTIN3, PRSS35, MPDZ, RMND5A, TRIM67, CTNNA3, IL1RAPL1, MAGI3, PAX4, PTGER3, ATP8B1, DUSP16, PLAG1,
PLOD2, TMEM179, ADGRL3, ISX, PEG3, SLC35F1, CASK, CTNNB1, NCAM2, CCDC68, DYRK2, VSTM2B, SULT1C2, TLN2, SORCS1, ROBO2, CTB-23I7.1, MACIR, AC108059.1, KITLG, IGSF9B, FAT4, TEK, ALPK3, SGCD
